alveolus epithelium
Mus musculus, Alliance of Genome Resources curated wild-type expression

Identifier: EMAPA:35121
Parent terms: is a lung epithelium; part of alveolar wall
Aspect: anatomical structure

Genes expressed here (68):
- Vwa2 (von Willebrand factor A domain containing 2): (TS27, immunohistochemistry) PMID:14506275; (TS27, RNA in situ) PMID:14506275
- Napsa (napsin A aspartic peptidase): (TS28, immunohistochemistry) PMID:14766755; (TS28, RNA in situ) PMID:11575428; 1 more
- Kdr (kinase insert domain protein receptor): (TS26, RNA in situ) PMID:18323533; (TS28, RNA in situ) PMID:18323533; 2 more
- Twsg1 (twisted gastrulation BMP signaling modulator 1): (TS25, RNA in situ) PMID:12665593
- Gprc5a (G protein-coupled receptor, family C, group 5, member A): (TS24, immunohistochemistry) PMID:28653505; (TS28, immunohistochemistry) PMID:28653505
- Tcf7l2 (transcription factor 7 like 2, T cell specific, HMG box): (TS25, immunohistochemistry) PMID:11731265
- Shh (sonic hedgehog signaling molecule): (TS28, immunohistochemistry) PMID:11724907
- Npas1 (neuronal PAS domain protein 1): (TS26, immunohistochemistry) PMID:17110583
- Col1a2 (collagen, type I, alpha 2): (TS27, immunohistochemistry) PMID:18639653; (TS28, immunohistochemistry) PMID:18639653
- Scpep1 (serine carboxypeptidase 1): (TS28, immunohistochemistry) PMID:16461364
- Tmem116 (transmembrane protein 116): (TS28, immunohistochemistry) PMID:34789718; (TS27, immunohistochemistry) PMID:34789718
- Fras1 (Fraser extracellular matrix complex subunit 1): (TS26, immunohistochemistry) PMID:15623520
- Cep164 (centrosomal protein 164): (TS28, knock-in reporter) PMID:31990917
- Ccn2 (cellular communication network factor 2): (TS26, immunohistochemistry) PMID:17330803
- Gata6 (GATA binding protein 6): (TS26, RNA in situ) PMID:11171334
- Adgrf5 (adhesion G protein-coupled receptor F5): (TS28, immunohistochemistry) PMID:23590306
- Limk2 (LIM domain kinase 2): (TS28, immunohistochemistry) PMID:16399995
- Col1a1 (collagen, type I, alpha 1): (TS27, immunohistochemistry) PMID:18639653; (TS28, immunohistochemistry) PMID:18639653
- Hopx (HOP homeobox): (TS26, immunohistochemistry) PMID:38755149; (TS24, immunohistochemistry) PMID:38755149
- Sfta3 (surfactant associated 3): (TS28, knock-in reporter) PMID:28546511
- Retnla (resistin like alpha): (TS26, immunohistochemistry) PMID:15117738; (TS28, RNA in situ) PMID:15117738; 3 more
- Foxa2 (forkhead box A2): (TS24, immunohistochemistry) PMID:16214823; (TS28, immunohistochemistry) PMID:8813084; 4 more
- Thbs3 (thrombospondin 3): (TS25, RNA in situ) PMID:8400410; (TS26, RNA in situ) PMID:8400410
- Serpina5 (serine (or cysteine) peptidase inhibitor, clade A, member 5): (TS27, immunohistochemistry) PMID:20229239; (TS27, RNA in situ) PMID:20229239
- Ncoa4 (nuclear receptor coactivator 4): (TS28, immunohistochemistry) PMID:20354146
- Satb1 (special AT-rich sequence binding protein 1): (TS26, immunohistochemistry) PMID:17330803
- Mki67 (antigen identified by monoclonal antibody Ki 67): (TS27, immunohistochemistry) PMID:22194995; (TS24, immunohistochemistry) PMID:22194995; 1 more
- Vegfa (vascular endothelial growth factor A): (TS28, RNA in situ) PMID:9113979; (TS28, RNA in situ) PMID:10813585; 4 more
- Nkx2-9 (NK2 homeobox 9): (TS27, knock-in reporter) PMID:17079460
- Lepr (leptin receptor): (TS24, RNA in situ) PMID:10711499
- Lrrk2 (leucine-rich repeat kinase 2): (TS24, RNA in situ) PMID:20403420
- Cela1 (chymotrypsin-like elastase family, member 1): (TS27, immunohistochemistry) PMID:26443822
- Lmo4 (LIM domain only 4): (TS28, knock-in reporter) PMID:15805422; (TS28, immunohistochemistry) PMID:15805422
- Epas1 (endothelial PAS domain protein 1): (TS27, RNA in situ) PMID:9113979; (TS28, immunohistochemistry) PMID:15117738; 3 more
- Tgfbr2 (transforming growth factor, beta receptor II): (TS24, immunohistochemistry) PMID:9879710
- Lamp3 (lysosomal-associated membrane protein 3): (TS26, immunohistochemistry) PMID:25912685; (TS26, immunohistochemistry) PMID:38755149
- Hmgn2 (high mobility group nucleosomal binding domain 2): (TS25, RNA in situ) PMID:9727833
- Pdgfa (platelet derived growth factor, alpha): (TS28, knock-in reporter) PMID:25166724
- Foxp2 (forkhead box P2): (TS26, immunohistochemistry) PMID:20553735; (TS25, immunohistochemistry) PMID:20553735; 1 more
- Osmr (oncostatin M receptor): (TS27, RNA in situ) PMID:12049776
- Grhl2 (grainyhead like transcription factor 2): (TS28, immunohistochemistry) PMID:22955271; (TS26, immunohistochemistry) PMID:22955271
- Arf6 (ARF GTPase 6): (TS28, RNA in situ) PMID:21069828; (TS27, RNA in situ) PMID:21069828
- Aqp5 (aquaporin 5): (TS28, immunohistochemistry) PMID:22194995; (TS26, immunohistochemistry) PMID:22730381; 3 more
- Cebpa (CCAAT/enhancer binding protein alpha): (TS26, immunohistochemistry) PMID:18358466; (TS26, immunohistochemistry) PMID:38755149; 1 more
- Tcf7 (transcription factor 7, T cell specific): (TS25, RNA in situ) PMID:11731265; (TS25, immunohistochemistry) PMID:11731265
- Irx1 (Iroquois homeobox 1): (TS28, knock-in reporter) PMID:28746823
- Tcf7l1 (transcription factor 7 like 1 (T cell specific, HMG box)): (TS25, RNA in situ) PMID:11731265; (TS25, immunohistochemistry) PMID:11731265
- Sftpc (surfactant associated protein C): (TS27, immunohistochemistry) PMID:18161062; (TS27, immunohistochemistry) PMID:31240265; 19 more
- Chrna5 (cholinergic receptor, nicotinic, alpha polypeptide 5): (TS27, immunohistochemistry) PMID:21143907
- Pecam1 (platelet/endothelial cell adhesion molecule 1): (TS26, immunohistochemistry) PMID:18358466
- Mcrip1 (MAPK regulated corepressor interacting protein 1): (TS27, immunohistochemistry) PMID:31240265
- Fgfr2 (fibroblast growth factor receptor 2): (TS25, RNA in situ) PMID:18773495
- Cdh1 (cadherin 1): (TS26, immunohistochemistry) PMID:22955271; (TS26, immunohistochemistry) PMID:38755149; 2 more
- Tgfbr1 (transforming growth factor, beta receptor I): (TS24, immunohistochemistry) PMID:9879710
- Itga6 (integrin alpha 6): (TS27, immunohistochemistry) PMID:8937744
- Myb (Myb proto-oncogene, transcription factor): (TS26, immunohistochemistry) PMID:17330803
- Ksr1 (kinase suppressor of ras 1): (TS28, immunohistochemistry) PMID:12133899
- Ace2 (angiotensin converting enzyme 2): (TS28, immunohistochemistry) PMID:17340620
- Sftpa1 (surfactant associated protein A1): (TS24, immunohistochemistry) PMID:11731265; (TS28, RNA in situ) PMID:1443158
- Nhs (NHS actin remodeling regulator): (TS26, immunohistochemistry) PMID:19447104
- Ctnnb1 (catenin beta 1): (TS25, immunohistochemistry) PMID:11731265
- Sox9 (SRY (sex determining region Y)-box 9): (TS24, immunohistochemistry) PMID:38755149; (TS26, immunohistochemistry) PMID:38755149
- Nkx2-1 (NK2 homeobox 1): (TS27, immunohistochemistry) PMID:10706142; (TS27, immunohistochemistry) PMID:21143907; 9 more
- Fermt1 (fermitin family member 1): (TS24, immunohistochemistry) PMID:25591451
- Cebpd (CCAAT/enhancer binding protein delta): (TS28, immunohistochemistry) PMID:18632661
- Gpx1 (glutathione peroxidase 1): (TS25, RNA in situ) PMID:15789223
- Sftpb (surfactant associated protein B): (TS28, RNA in situ) PMID:1733280; (TS28, immunohistochemistry) PMID:8813084; 3 more
- Pdpn (podoplanin): (TS26, immunohistochemistry) PMID:36920550; (TS26, immunohistochemistry) PMID:15623520; 9 more
